Relations of Homo sapiens CBX7 in curated interaction databases, through Pathway Commons

CBX7 interacts with ARF5 (IntAct/BioGRID) [PMID 24981860]; B3GNT5 (IntAct/BioGRID) [PMID 21988832]; BCOR (IntAct/BioGRID) [PMID 26186194, 28514442, 33961781]; BMI1 (IntAct/DIP/BioGRID/HPRD) [PMID 17332741, 19636380, 20543829, 20601937, 21282530, 24981860 and 4 more]; BRD7 (BioGRID) [PMID 30940648]; CBX4 (HPRD) [PMID 17332741]; CBX8 (IntAct/DIP) [PMID 17332741, 20543829, 20601937]; CDC42SE1 (BioGRID) [PMID 21282530]; CSNK2A1 (IntAct/BioGRID) [PMID 21282530]; CSNK2B (IntAct/BioGRID) [PMID 21282530, 26186194]; DCAF7 (IntAct/BioGRID) [PMID 21282530]; DCD (IntAct/BioGRID) [PMID 24981860]; DDX5 (BioGRID) [PMID 28111200]; EED (BioGRID) [PMID 24457600]; H3-3A (IntAct/DIP/BioGRID) [PMID 18927235]; H3-3B (IntAct/DIP/BioGRID) [PMID 18927235]; H3-4 (BioGRID) [PMID 21047797]; H3C1 (IntAct/DIP/BioGRID) [PMID 16537902, 18927235]; H3C10 (IntAct/DIP/BioGRID) [PMID 16537902, 18927235]; H3C11 (IntAct/DIP/BioGRID) [PMID 16537902, 18927235]; H3C12 (IntAct/DIP/BioGRID) [PMID 16537902, 18927235]; H3C13 (IntAct/DIP/BioGRID) [PMID 18927235]; H3C14 (IntAct/DIP/BioGRID) [PMID 18927235]; H3C15 (IntAct/DIP/BioGRID) [PMID 18927235]; H3C2 (IntAct/DIP/BioGRID) [PMID 16537902, 18927235].
CBX7 interacts with H3C3 (IntAct/DIP/BioGRID) [PMID 16537902, 18927235]; H3C4 (IntAct/DIP/BioGRID) [PMID 16537902, 18927235]; H3C6 (IntAct/DIP/BioGRID) [PMID 16537902, 18927235]; H3C7 (IntAct/DIP/BioGRID) [PMID 16537902, 18927235]; H3C8 (IntAct/DIP/BioGRID) [PMID 16537902, 18927235]; H4C1 (BioGRID) [PMID 16537902]; H4C11 (BioGRID) [PMID 16537902]; H4C12 (BioGRID) [PMID 16537902]; H4C13 (BioGRID) [PMID 16537902]; H4C14 (BioGRID) [PMID 16537902]; H4C15 (BioGRID) [PMID 16537902]; H4C16 (BioGRID) [PMID 16537902]; H4C2 (BioGRID) [PMID 16537902]; H4C3 (BioGRID) [PMID 16537902]; H4C4 (BioGRID) [PMID 16537902]; H4C5 (BioGRID) [PMID 16537902]; H4C6 (BioGRID) [PMID 16537902]; H4C8 (BioGRID) [PMID 16537902]; H4C9 (BioGRID) [PMID 16537902]; HDAC2 (BioGRID) [PMID 19706751, 22214847]; HMGA1 (BioGRID) [PMID 22214847]; MOV10 (IntAct/DIP/BioGRID) [PMID 20543829, 33961781]; NUFIP2 (IntAct/BioGRID) [PMID 27705803]; PCGF1 (IntAct/BioGRID) [PMID 21282530, 26186194, 28514442, 33961781]; PCGF2 (IntAct/DIP/BioGRID) [PMID 19636380, 20543829, 20601937, 21282530, 27705803, 28514442 and 2 more].
CBX7 interacts with PCGF3 (IntAct/BioGRID) [PMID 21282530, 26186194, 28514442, 33961781]; PCGF5 (IntAct/BioGRID) [PMID 21282530]; PCGF6 (IntAct/BioGRID) [PMID 19636380, 21282530, 26186194, 27705803, 28514442, 33961781]; PHC1 (IntAct/BioGRID) [PMID 24981860, 27705803, 28514442, 33961781]; PHC2 (IntAct/BioGRID) [PMID 19636380, 21282530, 24981860, 26186194, 27705803, 28514442 and 1 more]; PHC3 (IntAct/BioGRID) [PMID 24981860, 26186194, 27705803, 28514442, 33961781]; RAD17 (IntAct/BioGRID) [PMID 21282530]; RING1 (IntAct/DIP/BioGRID/HPRD) [PMID 14647293, 19636380, 20543829, 21282530, 27705803, 33961781]; RNF2 (IntAct/DIP/BioGRID) [PMID 18927235, 19636380, 19791798, 20543829, 20696397, 21282530 and 7 more]; SPECC1 (IntAct) [PMID 21282530]; SRBD1 (IntAct/BioGRID) [PMID 21282530]; SUV39H2 (BioGRID) [PMID 21060834]; TIMM50 (IntAct/BioGRID) [PMID 27705803]; TPR (IntAct/BioGRID) [PMID 21282530]; TUBA1C (IntAct/BioGRID) [PMID 27705803]; UBE4A (IntAct/BioGRID) [PMID 21282530]; UBR1 (BioGRID) [PMID 33961781]; UCHL5 (BioGRID) [PMID 21282530]; USP11 (IntAct) [PMID 20601937]; USP20 (IntAct/BioGRID) [PMID 21282530, 24981860, 26186194, 28514442, 33961781]; USP7 (IntAct) [PMID 20601937]; ZRANB1 (IntAct/BioGRID) [PMID 32296183].
CBX7 is in a complex with BMI1 (IntAct) [PMID 14681455, 28087428, 33202645, 34009336, 34659360, 34680880]; PCGF2 (IntAct) [PMID 14681455, 20696397, 28087428, 33202645, 34009336, 34659360 and 1 more]; PHC1 (IntAct) [PMID 14681455, 20696397, 28087428, 33202645, 34009336, 34659360 and 1 more]; PHC2 (IntAct) [PMID 14681455, 20696397, 28087428, 33202645, 34009336, 34659360 and 1 more]; PHC3 (IntAct) [PMID 14681455, 20696397, 28087428, 33202645, 34009336, 34659360 and 1 more]; RING1 (IntAct) [PMID 14681455, 28087428, 33202645, 34009336, 34659360, 34680880]; RNF2 (IntAct) [PMID 14681455, 20696397, 28087428, 33202645, 34009336, 34659360 and 1 more].